Organism: Homo sapiens
Source: KEA3, STRING.bind library
Content: physical partners from STRING

Interacting proteins (203):
GOLGA2, LATS1, MLH3, MCM4, AARS2, PELP1, SFN, CIZ1, CDK7, CDC27, CDC45, UBE2T, ANAPC7, E2F1, MCM7, CKAP5, ELK4, SKP1, RAB3IL1, BUB1, CDC7, E2F6, TEN1-CDK3, PSMD6, CCNB3,
WEE1, A1BG-AS1, GIPC2, RBBP8, CEP97, RPS3, PLK4, DYNC1H1, CDC6, CCNA1, CDKN1A, ORC1, NFYA, EZH2, ANAPC15, CINP, CABLES1, ANAPC16, MYC, UBE2D2, GIPC1, CLIP4, BUB3, KAT5, E2F3,
CACUL1, CKS2, CDKN2D, KIF2A, RB1, FZR1, UBE2E1, DBF4, CCNA2, BUB1B, TONSL, CCNL1, RPA3, CCNE1, CKS1B, MCM6, RPA1, KIF2C, PTK6, CCNO, IMPDH2, ATM, CDK6, NPM1, ANAPC2,
UBB, ANAPC10, CDK13, ANAPC11, CCND3, CUL3, MCM2, PSMC4, MAD2L1, GADD45GIP1, CDK5, AURKC, CCNB1, UHRF2, CCNJ, HSP90AB1, PIDD1, WDR38, IKBKG, HSP90AA1, CEBPA, CLSPN, CCNL2, UBE2C, CUL1,
MNAT1, MCL1, CDK3, ANAPC1, RPS27A, ORC6, CCNY, RAD50, ORC4, UBE2D3, E2F5, CCNB2, CDK9, CDKN1B, MAPK15, AURKB, CCNC, NBN, EP300, TRAP1, ORC3, MCMDC2, CDT1, CCNQ, UBE2D1,
AURKA, CEP63, CDC20, CREBBP, CCNK, BCCIP, CDX2, CCNG1, CDK8, AARS1, STAT3, PLK1, CCNE2, CNTRL, CCNH, UBE2D4, MRE11, NCOR2, CDKN1C, CCP110, RAD9A, RPA4, STN1, CNPPD1, MCM8,
DBF4B, CDC26, TP53, RBL1, LRRK2, MCM5, CCND1, SPDYA, ANAPC5, PRMT5, PLK2, GMNN, ORC2, KIF24, PCNA, SKP2, DDIT3, CDC16, CDK2AP2, UBA52, STOML1, CDK14, E2F4, E2F2, ANAPC4,
PRKAA2, MCM9, TFDP1, CDKN3, LONRF2, MCM3, CDK12, CDC20B, SFI1, CCNT2, CCNT1, UBC, IFT25, RPA2, PLK3, CDK1, CDC23, LIG1, CDK4, MLH1, RAB3IP, GIPC3, CCND2, ORC5, RBL2,
PRKAA1, MCM10, DCAF11

Kinase: CDK2 (cyclin dependent kinase 2)
